Organism: Homo sapiens
Source: GenCC gene-disease validity submissions

Genes (1):
- KIF1B (kinesin family member 1B): limited (autosomal dominant, Ambry Genetics)

Disease: neuroblastoma, susceptibility to, 1
Identifier: MONDO:0009741
